# cholesterol-protein transferase activity

Organism: Drosophila melanogaster
Source: Gene Ontology annotations
Aspect: molecular function
Evidence codes: ISS sequence or structural similarity

Catalysis of the reaction: cholesterol + glycyl-L-cysteinyl-[protein] + H+ = [protein]-C-terminal glycyl cholesterol ester + N-terminal L-cysteinyl-[protein].

Genes annotated directly (1):
- hh (hedgehog): enables, ISS

Identifier: GO:0140853
Parent terms: is a transferase activity; is a catalytic activity, acting on a protein
